Gene set: TG(24:1(15Z)/18:3(9Z,12Z,15Z)/22:5(4Z,7Z,10Z,13Z,16Z))
Species: Homo sapiens
Database: Harmonizome dataset HMDB Metabolites of Enzymes
Link: http://www.hmdb.ca/metabolites/HMDB52293
Set type: metabolite
Association: protein-metabolite associations by manual literature curation
Measurement: association by literature curation

Genes (34):
P4HB, APOC3, LIPC, APOA1, APOA4, APOA5, APOB, CPT1A, PNPLA4, PLB1, MOGAT3, CETP, CEL, MTTP, DGAT1, LIPA, PNLIPRP1, DGAT2, LPL, CES1, CPT1B, LIPG, CPT2, SLC27A1, MOGAT2,
LIPE, APOE, CD36, MOGAT1, LIPF, PNLIP, PNLIPRP2, PNPLA3, MGLL
